response to unfolded protein
Homo sapiens, Harmonizome dataset GO Biological Process Annotations 2023

Any process that results in a change in state or activity of a cell or an organism (in terms of movement, secretion, enzyme production, gene expression, etc.) as a result of an unfolded protein stimulus. (Gene Ontology, GO_0006986)

Link: http://amigo.geneontology.org/amigo/term/GO_0006986
Set type: biological process
Association: gene-biological process associations from curated gene annotations
Measurement: association by literature curation

Genes (45):
PACRG, DNAJB5, BAG3, HSPA2, HSPB1, DNAJB4, HSP90AA1, DNAJB1, HSPB3, TRAM1, SERPINH1, STT3B, DNAJB2, HSPA1A, HSPA1L, HSPD1, DNAJC4, OPTN, PTPN1, DNAJA1, DDIT3, BAK1, HSPH1, ERN1, PRKN,
BAX, HSPA4L, HSPE1, HSPA4, ERP44, DERL1, HSP90AB1, HSPB7, DAXX, DAB2IP, HSPA8, HERPUD1, RHBDD1, TM7SF3, HSF1, HSPA6, HSPB8, TMBIM6, HSPB2, TOR1B
